Organism: Homo sapiens
Source: miEAA, miRTarBase mature

microRNAs (24):
- hsa-miR-122-5p
- hsa-miR-186-5p
- hsa-miR-193b-3p
- hsa-miR-2053
- hsa-miR-3174
- hsa-miR-339-5p
- hsa-miR-3613-3p
- hsa-miR-4303
- hsa-miR-4682
- hsa-miR-548a-3p
- hsa-miR-548ae-3p
- hsa-miR-548ah-3p
- hsa-miR-548aj-3p
- hsa-miR-548am-3p
- hsa-miR-548aq-3p
- hsa-miR-548ar-3p
- hsa-miR-548az-3p
- hsa-miR-548e-3p
- hsa-miR-548f-3p
- hsa-miR-548j-3p
- hsa-miR-548x-3p
- hsa-miR-5582-3p
- hsa-miR-633
- hsa-miR-921

microRNA set: FUNDC2
